# Inhibition

Organism: Homo sapiens
Source: Harmonizome dataset HuGE Navigator Gene-Phenotype Associations
Set type: phenotype
Association: gene-phenotype associations by automated GWAS curation
Measurement: genetic association by text-mining

Genes (46):
ADRA1D, F5, ZNF804A, CDH13, SLC6A2, OPRM1, HTR1A, ANKK1, NRG1, TPH2, ADRA2A, NCAM1, FMR1, PRKCG, HTR2A, ADRB2, COMT, ADRA2B, ADRA1B, UFD1, DRD1, BDNF, TNF, SLC6A4, APOE,
PDYN, HTR6, TH, DRD2, NGF, MAOA, GRIN2B, BCHE, ADRA1A, CHRNA7, DBH, DRD5, EFHC2, DRD4, ADRB3, ADRB1, DRD3, SLC6A3, TAS2R38, DDC, SLC18A2
